Organism: Homo sapiens
Source: GenCC gene-disease validity submissions

Genes (1):
- EFEMP1 (EGF-like fibulin extracellular matrix protein 1): supportive (autosomal dominant, Orphanet) PMID:38348595

Disease: marfanoid habitus-inguinal hernia-advanced bone age syndrome
Identifier: MONDO:0017793
